hsa-miR-4518
Homo sapiens, Harmonizome dataset TargetScan Predicted Conserved microRNA Targets

Link: http://www.targetscan.org/cgi-bin/targetscan/vert_70/targetscan.cgi?mirg=hsa-miR-4518
Set type: microRNA
Association: target gene-microRNA associations predicted using conserved miRNA seed sequences
Measurement: association by computational motif search

Genes (247):
PIGF, CCDC15, ZBTB8B, PRMT5, PTPRT, IL17A, ARL13A, AMER2, RBBP4, WIPF1, ERCC6L2, FRMPD1, STRN, SHISA8, SCAI, BRAP, SLC25A21, DUSP13B, ATG10, DDX10, ZSWIM5, CLIP3, ITFG2, STIL, SBK1,
FIS1, ARHGEF40, ABHD2, PPFIBP2, GANC, ARID1A, RIMBP3, GNAT1, MSI1, MINDY1, MAP3K9, SLC35D1, NPC1L1, MASP1, LHX6, CAMTA1, PKLR, ASCC2, N4BP3, DIAPH1, HEXIM2, DHRS4, DHRS4L1, PIP4P1, HOXC10,
ZDHHC5, RNF26, KLHL3, GJD3, SEMA4F, SOD3, MYO18A, POU3F1, PLXNA2, DYNLL2, DDX42, UCK2, ABL2, HAS3, HS6ST3, NNAT, XPR1, GEMIN8, TMEM164, LEFTY2, RCC2, DESI1, TMEM201, FBXL20, E2F2,
LRRC8B, PPP1R37, OTUD5, ELK1, FKBP9, MYADM, DLGAP4, ERAL1, FBXO27, AP2B1, ZFHX4, ADD2, E2F7, MCL1, GFAP, NR2C2AP, DGCR2, RAB15, PSIP1, CAMKV, SPRY3, PPP4R3A, ERGIC2, CYP2B6, KSR2,
PDPN, ADNP2, GBA2, TNPO2, STX3, PRM2, UNC119, KCNH8, ZFHX3, EPB41L5, SH2B3, DCLK3, ABHD6, TENT4A, EYA4, PLEKHF2, CLTC, TCEANC2, MAPK3, SMAD7, KBTBD13, LRTM2, HNF1A, MARCKSL1, CRCP,
RAB31, SNX27, SEMA3A, PLEKHM1, PDGFA, MFN1, PAX7, THRB, CEBPB, COL5A2, CALU, RAB9B, NFAT5, NAA20, ANKRD28, PI4KB, ZNF592, OSBPL9, ASXL2, GNAI2, TRAM2, MAP4K2, BTBD7, TRABD2B, NT5C2,
KPNA4, MLANA, CHRD, CASKIN2, NSD1, VTI1A, TMEM229B, KCNS1, LAT, PML, JCAD, PCDH10, FAM53C, RAPGEF3, ATXN7L3, NR1D1, RHOG, MAFF, SLC46A1, DDX54, RAD9A, DOCK5, NTN1, TMEM127, SYNGAP1,
GIGYF1, ADCY9, RIOX2, STX5, TANC2, RAB4B, HSPA12B, PHC1, SMG6, SDHC, PHYHIP, AFF2, BBC3, PADI2, FGF17, IGF2BP1, PCBP2, SERPINH1, SLC35B4, DCUN1D2, KIF3C, RASAL1, YPEL2, DRC4, ATP2B3,
ZBTB7A, KRI1, HIF1AN, TRIL, RPP25, SLC2A1, KMT5C, ATP6V0D1, PFKFB4, PRR3, CRY2, PIANP, SLC37A2, USP35, CISH, SHISAL1, GPRIN1, SYT13, KMT2D, KIAA1549L, NPLOC4, NOL4L, NKAIN1, ITGA10, CALN1,
ANKRD52, RAB3B, MOCS1, LPP, CELF3, TMEM151B, RIMKLA, CHST3, NFIB, NPTX1, SH3TC2, AMMECR1L, HEYL, PLXNA1, BCL2L2, ARHGAP26, MEX3A, DCX, DCP2, BTBD3, ARF3, BMF
